Gene list: ercc2
Organism: Homo sapiens
Source: Harmonizome dataset GeneRIF Biological Term Annotations
Set type: biological term
Association: gene-biological term associations from literature-supported statements describing functions of genes
Measurement: association by literature curation
excision repair cross-complementation group 2. The nucleotide excision repair pathway is a mechanism to repair damage to DNA. The protein encoded by this gene is involved in transcription-coupled nucleotide excision repair and is an integral member of the basal transcription factor BTF2/TFIIH complex. The gene product has ATP-dependent DNA helicase activity and belongs to the RAD3/XPD subfamily of helicases. Defects in this gene can result in three different disorders, the cancer-prone syndrome xeroderma pigmentosum complementation group D, trichothiodystrophy, and Cockayne syndrome. Alternatively spliced transcript variants encoding different isoforms have been found for this gene. [provided by RefSeq, Aug 2008] (NCBI Entrez Gene Database, 2068)

Genes (16):
- CCND1 (cyclin D1)
- BRCA2 (BRCA2 DNA repair associated)
- ERCC1 (ERCC excision repair 1, endonuclease non-catalytic subunit)
- XRCC1 (X-ray repair cross complementing 1)
- ERCC5 (ERCC excision repair 5, endonuclease)
- PPP1R13L (protein phosphatase 1 regulatory subunit 13 like)
- VDR (vitamin D receptor)
- ERCC4 (ERCC excision repair 4, endonuclease catalytic subunit)
- TYMS (thymidylate synthetase)
- RAD51 (RAD51 recombinase)
- APEX1 (apurinic/apyrimidinic endodeoxyribonuclease 1)
- SPP1 (secreted phosphoprotein 1)
- ERCC2 (ERCC excision repair 2, TFIIH core complex helicase subunit)
- MGMT (O-6-methylguanine-DNA methyltransferase)
- GSTP1 (glutathione S-transferase pi 1)
- XRCC3 (X-ray repair cross complementing 3)
